apparent
Homo sapiens, Harmonizome dataset GeneRIF Biological Term Annotations

Set type: biological term
Association: gene-biological term associations from literature-supported statements describing functions of genes
Measurement: association by literature curation

Genes (295):
BNC2 APEX1 MGP CHIA RXFP2 DEFB1 HSPA1A SLC26A4 APOBEC3G ARID4A CDKN2A HLA-B SERPINA6 OPA1 BACE1 F2RL1 PPARGC1A GJB6 SLC10A2 CYP3A5 EGFR TLR4 HFE MMP2 CXCL12
SLC6A17 KIRREL2 FXYD2 NR4A2 SLC28A1 CYP3A4 F5 POLR1G TK2 FADD MICB HNF1B NF1 KLRK1 MMP9 MC4R ABCB1 OPRM1 MTHFR HP MAD2L1 HSD11B2 RETN MID1 NDP
CHRNB2 SLC7A10 HSP90AA1 F8 BEST1 MUC5B PER3 XDH NGB APOE ADRB1 HSD3B2 HAMP HLA-A SLC6A4 CAMKK2 RPS16 GATA1 HLA-DRB1 COL17A1 SLC6A3 ESR1 SFTPA1 OGG1 SLC4A4
TLR2 CYP24A1 IAPP CALM1 PFKP DGAT1 UCP3 MGMT AGTR2 LIPG CDKN2B-AS1 XK F2 INS CAT AIRE HDC LGALS1 ORAI1 ASB15 SLC4A1 TP53 IFIH1 CHRNA4 NEDD4
SLC36A1 HLA-G ANKH ULBP2 FTO RXFP1 STARD7 B2M KIF11 AADAC MUC5AC ERCC6 IL23R NOD2 ZBTB17 PRKAB1 EPHX1 CHRNA7 CXADR PRKAA1 SLC29A4 AVPR2 HAX1 MMACHC BCL2L1
MFN2 PRR11 DNMT3B TAOK1 MT-ND4 IL18 MFAP2 CACNA1A RAD51 PITPNA GJA1 APLN NQO2 ZG16B ITGB3 ELN NPPB HEPACAM TACR1 CSK HOXA9 EMP1 CFTR IL6R PRKAG1
TP63 NLRP7 UGT2B7 TFAP2A SLC6A15 DISC1 RYR2 PLCE1 IL2RA PNPLA3 ADAM12 F11R DNMT1 PRKD1 NYX TTF1 HNF1A ERBB3 CA2 PSTPIP1 MIR211 BCL11A UBE3B CDH23 MPC1
MAPT ABO DUSP6 PRLR CDKN2B HSPD1 F10 IL17A SLC29A1 LRP1 NPHP4 MAOA RALBP1 SLC7A1 BAZ2A VDR MBL2 CSMD1 PRNP IGFBP3 YARS2 FBXO17 IREB2 XRCC1 ACKR2
MEN1 CYP17A1 GOLGA4 AQP4 RUNX2 POU3F2 FGFR2 SCNN1A GSTM1 RHD BUB1 CASR CRP CRYBG2 CLASP2 ADRB2 DRD2 ATP2C1 PPM1F SOD1 GJB2 COL1A1 TGFB1 H2AX GAS6
CCDC122 GRN SLC13A2 SCGB1D2 APOBEC3A LOC389607 SLC9A6 UCP2 CDKN1A TGFBR2 STAR OXCT1 AVP TGFA FAS ASPM HBB COMT RAET1G SERINC5 LGALS3BP MMP3 DAO APOA1 MYB
PCDH17 NRG1 GNE LRRK2 TNF CTSC IL10RB CYP2D6 VEGFC WDR72 CD44 GNAS SIGLEC10 TNNI3 CNGA3 BST2 TYR SPRED1 HSPH1 F7 MYH7 GIGYF1 MKI67 UGT1A1 IFNL3
GANAB ASXL2 GSC ERBB2 SORCS1 APP ATM PENK CLASP1 PIEZO1 MPDZ GOLGA8F C9orf72 SCGB1A1 COL5A1 LRP5 HMGB1 INSIG2 F3 SPG11
